Set: rRNA processing
Species: Danio rerio
Database: FishEnrichr library Phenotype GeneRIF
Set type: genes linked to the term through PubMed papers that mention both

Genes (11):
- ddx46 (DEAD-box helicase 46)
- dkc1 (dyskerin pseudouridine synthase 1)
- gar1 (GAR1 ribonucleoprotein)
- nol9 (nucleolar protein 9)
- nom1 (nucleolar protein with MIF4G domain 1)
- nop10 (NOP10 ribonucleoprotein homolog (yeast))
- pes1 (pescadillo ribosomal biogenesis factor 1)
- rpl3 (ribosomal protein L3)
- sbds (SBDS ribosome maturation factor)
- tp53 (tumor protein p53)
- wdr36 (WD repeat domain 36)
